Gene set: Exanthem
Species: Homo sapiens
Database: Harmonizome dataset DISEASES Text-mining Gene-Disease Association Evidence Scores 2025
Set type: disease
Association: gene-disease associations from automated text-mining of biomedical literature
Measurement: association by text-mining

Genes (81):
CD4, CRP, HLA-B, CD8A, ACE2, IFNG, GPT, TNF, IL6, XRCC5, MRGPRX2, HLA-A, CD46, GNLY, IL5, PRF1, IL2, IL1B, IL10, IFNA1, GZMB, GYPC, IZUMO4, TMPRSS2, ALB,
IL4, HLA-DRB1, CXCL8, GPT2, ACE, IL17A, CXCL10, CSF3, TNFRSF4, IL1A, F2, HLA-C, CKMT2, CKMT1B, CKB, IFNA2, CKM, F3, CCL11, IFNB1, EPO, IL22, CCL5, CSF2, FASLG,
CTLA4, IL13, CD34, COL17A1, CD274, CCL3, CCR5, ITPKC, CCL17, ERVW-1, PDCD1, CYP2C9, C4B, NPPB, C3, SCARB2, ADAT3, TRIM21, CD1E, CD36, PRTN3, IFNA17, TLR7, CD1A, SLC45A2,
CD1B, CXCL9, SH2D3A, PDLIM5, TLR9, TPO
